receptor clustering (GO:0043113)
Caenorhabditis elegans, WormEnrichr library GO Biological Process AutoRIF Predicted zscore

Set type: genes predicted for the term from their co-expression with genes already linked to it

Genes (200):
kvs-3, unc-58, clip-1, lgc-39, W05H12.1, dop-1, cest-19, glr-1, dgk-1, max-1, T12A7.2, pghm-1, arrd-6, gpa-7, ssr-2, pde-1, cho-1, eat-4, gar-2, flp-1, kcnl-3, rpy-1, unc-2, dmsr-8, inx-1,
lgc-58, Y73F8A.5, nep-26, cah-6, F25E5.16, gbb-1, rbf-1, unc-1, npr-3, lge-1, egl-21, dop-5, daf-37, sol-1, nrsn-1, gbb-2, unc-36, T28D6.5, nep-11, Y54G2A.26, unc-14, cpna-5, rhgf-1, sipa-1, DH11.5,
unc-7, sue-1, frm-8, tag-180, K05F1.6, cha-1, unc-16, ZC581.9, sul-2, ilcr-1, H10E21.5, C26D10.6, unc-25, che-12, tom-1, npr-16, rimb-1, mec-18, exp-2, F10E7.9, ida-1, apt-9, tmem-132, nrx-1, lgc-46,
tbc-16, unc-10, unc-103, kin-1, rab-3, unc-18, npr-18, tbc-8, snt-4, twk-2, sad-1, H01G02.3, dyn-1, ptl-1, clh-2, npr-29, unc-104, F32B5.7, prhg-1, flp-9, nssp-70, acy-2, F19C6.3, tyra-3, glb-24,
ptp-3, trp-2, scd-2, fmil-1, shl-1, gar-1, unc-77, mec-1, dgk-3, gpcp-1, syd-1, jnk-1, pdfr-1, cdka-1, jip-1, F54G2.1, kcnl-1, plc-1, K09E4.4, cab-1, ncx-4, unc-79, arcp-1, pde-3, F20D6.8,
npr-2, npr-7, bug-1, unc-73, ckr-2, pdf-1, sbt-1, dop-2, K02F2.5, nep-21, egl-2, unc-41, daf-5, twk-17, glc-3, C03H5.6, seb-3, gpr-158, F21D12.3, F54C9.7, marc-5, snn-1, twk-39, twk-43, nca-2,
glb-25, ccb-1, lron-5, ZK265.7, aex-3, trk-1, qui-1, frpr-9, unc-9, shk-1, pde-4, rgs-6, drn-1, ubc-17, Y106G6G.2, mapk-15, mpz-1, shw-1, H11E01.3, cmk-1, T28D6.4, unc-13, abts-3, cal-4, lron-14,
nlp-14, rga-6, srsy-2, sto-2, cah-2, cla-1, dmsr-1, F28E10.1, slo-2, glr-5, VM106R.1, lgc-57, mfsd-6, amt-3, mgl-3, C29H12.6, dgk-5, slo-1, unc-80, madd-4, lgc-56, pitp-1, frm-3, lgc-38, pll-1
